FGFR4
Homo sapiens, Harmonizome dataset Kinase Library Tyrosine Kinome Atlas

fibroblast growth factor receptor 4. The protein encoded by this gene is a member of the fibroblast growth factor receptor family, where amino acid sequence is highly conserved between members and throughout evolution. FGFR family members differ from one another in their ligand affinities and tissue distribution. A full-length representative protein would consist of an extracellular region, composed of three immunoglobulin-like domains, a single hydrophobic membrane-spanning segment and a cytoplasmic tyrosine kinase domain. The extracellular portion of the protein interacts with fibroblast growth factors, setting in motion a cascade of downstream signals, ultimately influencing mitogenesis and differentiation. The genomic organization of this gene, compared to members 1-3, encompasses 18 exons rather than 19 or 20. Although alternative splicing has been observed, there is no evidence that the C-terminal half of the IgIII domain of this protein varies between three alternate forms, as indicated for members 1-3. This particular family member preferentially binds acidic fibroblast growth factor and, although its specific function is unknown, it is overexpressed in gynecological tumor samples, suggesting a role in breast and ovarian tumorigenesis. [provided by RefSeq, Jul 2008] (NCBI Entrez Gene Database, 2264)

Set type: kinase
Association: substrate-kinase associations from high-thorughput and low-thoroughput phosphoproteomics data
Measurement: protein expression by mass spectrometry

Genes (100):
- LRBA (LPS responsive beige-like anchor protein)
- PELP1 (proline, glutamate and leucine rich protein 1)
- CEP68 (centrosomal protein 68)
- MARVELD3 (MARVEL domain containing 3)
- ARHGEF40 (Rho guanine nucleotide exchange factor 40)
- MCC (MCC regulator of Wnt signaling pathway)
- KCTD12 (potassium channel tetramerization domain containing 12)
- GPATCH11 (G-patch domain containing 11)
- THEMIS2 (thymocyte selection associated family member 2)
- CEP43 (centrosomal protein 43)
- ALOX5 (arachidonate 5-lipoxygenase)
- FAM107B (family with sequence similarity 107 member B)
- CCT8 (chaperonin containing TCP1 subunit 8)
- PDCD5 (programmed cell death 5)
- CHAF1B (chromatin assembly factor 1 subunit B)
- SEC14L2 (SEC14 like lipid binding 2)
- SEC14L3 (SEC14 like lipid binding 3)
- SLITRK6 (SLIT and NTRK like family member 6)
- ARHGAP30 (Rho GTPase activating protein 30)
- ABCC2 (ATP binding cassette subfamily C member 2)
- PPP2R5E (protein phosphatase 2 regulatory subunit B'epsilon)
- TRPC6 (transient receptor potential cation channel subfamily C member 6)
- DDX41 (DEAD-box helicase 41)
- RNF2 (ring finger protein 2)
- VSTM4 (V-set and transmembrane domain containing 4)
- PTPN7 (protein tyrosine phosphatase non-receptor type 7)
- PRRC2B (proline rich coiled-coil 2B)
- ARHGEF15 (Rho guanine nucleotide exchange factor 15)
- KCNB1 (potassium voltage-gated channel subfamily B member 1)
- SLC12A5 (solute carrier family 12 member 5)
- LSM14B (LSM family member 14B)
- DLG3 (discs large MAGUK scaffold protein 3)
- EIF1 (eukaryotic translation initiation factor 1)
- EIF1B (eukaryotic translation initiation factor 1B)
- SIPA1L1 (signal induced proliferation associated 1 like 1)
- MUC16 (mucin 16, cell surface associated)
- MAT2A (methionine adenosyltransferase 2A)
- TIGIT (T cell immunoreceptor with Ig and ITIM domains)
- NAALADL2 (N-acetylated alpha-linked acidic dipeptidase like 2)
- PM20D2 (peptidase M20 domain containing 2)
- RABL6 (RAB, member RAS oncogene family like 6)
- ZNF598 (zinc finger protein 598, E3 ubiquitin ligase)
- HAVCR1 (hepatitis A virus cellular receptor 1)
- FCRL6 (Fc receptor like 6)
- KRT19 (keratin 19)
- SH2D1B (SH2 domain containing 1B)
- EXPH5 (exophilin 5)
- KCNJ4 (potassium inwardly rectifying channel subfamily J member 4)
- LRRK1 (leucine rich repeat kinase 1)
- USP25 (ubiquitin specific peptidase 25)
- GAB3 (GRB2 associated binding protein 3)
- CDC5L (cell division cycle 5 like)
- EPM2AIP1 (EPM2A interacting protein 1)
- CKAP4 (cytoskeleton associated protein 4)
- TRIOBP (TRIO and F-actin binding protein)
- N4BP3 (NEDD4 binding protein 3)
- MLEC (malectin)
- CLEC12B (C-type lectin domain family 12 member B)
- GUCY1B1 (guanylate cyclase 1 soluble subunit beta 1)
- DNAJC5 (DnaJ heat shock protein family (Hsp40) member C5)
- PTPRH (protein tyrosine phosphatase receptor type H)
- ARID4B (AT-rich interaction domain 4B)
- PPBP (pro-platelet basic protein)
- ZNF169 (zinc finger protein 169)
- LIFR (LIF receptor subunit alpha)
- IPO8 (importin 8)
- ARHGAP5 (Rho GTPase activating protein 5)
- CD300LB (CD300 molecule like family member b)
- PSMB4 (proteasome 20S subunit beta 4)
- TRPV2 (transient receptor potential cation channel subfamily V member 2)
- CHD2 (chromodomain helicase DNA binding protein 2)
- DPF2 (double PHD fingers 2)
- DYNC1LI2 (dynein cytoplasmic 1 light intermediate chain 2)
- ARAP3 (ArfGAP with RhoGAP domain, ankyrin repeat and PH domain 3)
- CBFB (core-binding factor subunit beta)
- LURAP1L (leucine rich adaptor protein 1 like)
- ZCCHC3 (zinc finger CCHC-type containing 3)
- SPRY4 (sprouty RTK signaling antagonist 4)
- CD300LF (CD300 molecule like family member f)
- FGFR2 (fibroblast growth factor receptor 2)
- CSTB (cystatin B)
- NDUFV2 (NADH:ubiquinone oxidoreductase core subunit V2)
- DMAP1 (DNA methyltransferase 1 associated protein 1)
- KBTBD11 (kelch repeat and BTB domain containing 11)
- EIF3I (eukaryotic translation initiation factor 3 subunit I)
- POLR1A (RNA polymerase I subunit A)
- MRPS27 (mitochondrial ribosomal protein S27)
- KLRC1 (killer cell lectin like receptor C1)
- OSTF1 (osteoclast stimulating factor 1)
- STK38 (serine/threonine kinase 38)
- BYSL (bystin like)
- WWC1 (WW and C2 domain containing 1)
- NYAP2 (neuronal tyrosine-phosphorylated phosphoinositide-3-kinase adaptor 2)
- CEP170B (centrosomal protein 170B)
- KLRF2 (killer cell lectin like receptor F2)
- MGAM (maltase-glucoamylase)
- FHIT (fragile histidine triad diadenosine triphosphatase)
- ARHGAP35 (Rho GTPase activating protein 35)
- KIR3DL2 (killer cell immunoglobulin like receptor, three Ig domains and long cytoplasmic tail 2)
- PLD1 (phospholipase D1)
